Organism: Homo sapiens
Source: ChEA3 tissue library, lung
Content: genes co-expressed with the factor in samples of this tissue

Co-expressed genes (300):
MS4A10, CTRC, NELFA, ZNF791, MCM8, PPATP1, BBIP1, RP11-90H3.1, RP11-341N2.5, RPL31P12, SMIM31, NUDT17, CTD-2651B20.5, RPL34P31, ELMOD1, RP11-157L3.11, PRDM7, RPL10P5, TLCD2, SLC15A1, AF111168.1, AC026248.1, SYCE1L, TRPM1, FBXO16,
LRRC2, CORIN, TRHDE, IREB2, FLT3LG, IBA57, FBXO25, NAALADL2, MXD4, CYP4F8, PPP3CA, PCDHA5, MOBP, PCDHGB6, ZNF90, DBR1, C10orf67, CFAP251, AC093642.5, CSF2RA, SCRG1, NPFFR1, GABBR2, RP11-1016B18.1, RAD52,
ALG14, FAM229A, PRPF4, ATF7IP2, TCEANC2, SFI1, FNBP1P1, MEIOC, AP3B2, GPLD1, ZNF114, RFFL, FAM76A, RFX4, ZNF66, CHST12, CELF5, BCL10, SLC4A1, INSL4, GRIN3B, SPAG7, CICP27, CDKL1, SLC25A48,
EMX2, PIPOX, MTHFD2P1, TRMT9B, LGI1, FKTN, RPS2P45, TBR1, KIN, MSX1, RIPPLY3, CTD-2062F14.2, AMER3, MOGAT3, FAM27D1, SYT12, UNC45B, DPP6, PRKAR2A, PCDHB1, SIX3, SCLY, PLA2G4D, SEPTIN14, CES4A,
TRIM72, ZDHHC4, GPR35, RASL10B, AC083899.1, ZNF284, SERAC1, SYCP3, SEC14L6, RND2, SLC26A4, MAS1, ARIH1, NOVA1, GCM1, FANCD2, MOV10L1, RPS7P1, ADPRS, PCSK2, RPS3AP46, PPIAL4G, ZNF285, CEP41, TTPA,
MDGA2, ABC7-42418200C9.1, HMGXB3, RYR3, RPLP0P2, SLC29A4, CPEB1, ZSWIM1, XKR4, FOXB1, AL136097.1, MYH7B, HPS1, FGF12, TCEANC, ANKS4B, ZNF124, OPRK1, RP11-791G16.2, FAM110D, RP11-503N18.5, ASGR1, FBXO48, LYPD4, KB-1980E6.2,
B3GAT2, CACNG8, DSTNP1, CNGB1, ZNF414, ARID4A, PGBD4, IGHVII-28-2, ANAPC16, ZNF483, NKAP, ADPRHL1, OR8B5P, CACNA1E, HECW1, AC002429.5, COQ6, VWA5B1, PPIL6, RP11-111M22.2, PPARA, ARK2C, COMMD4, GAN, ZNF268,
SPMIP5, ZNF578, ZNF688, ATP1A4, CELF4, MPP4, GDPD1, TRIM73, ZNF492, RP5-928E24.4, AC074141.3, CAMK2B, ZNF280B, RP11-820K3.2, KLLN, RP11-234A1.1, QSER1, ZNF333, SUZ12P1, NOX4, PCBD2, TMPRSS11B, NIFKP4, SLC30A7, GPATCH2,
AFMID, GALNT17, HINT3, ADAMTS18, ZNF286B, SCN2A, FBXL17, GRIA4, CRB1, ABCD4, PEAK3, BROX, SCUBE1, ZNF850, CNR2, RP11-350G24.2, DNAJB5P1, EFR3B, AC111200.2, MEMO1, PAK5, AC008686.1, RHD, SLC2A5, CENPP,
RBM22P2, TIMM50, TRIM41, HTATSF1P1, BPNT1, TBX6, RP11-628J14.1, ICA1L, ENY2, ZSCAN22, HAUS8, MTAP, AC091493.1, ANKRD13C, CRX, HS3ST3B1, RP5-859M6.1, RP1-34L19.1, UBTFL9, TTC39C, FAM86B3P, RP1-296G17.3, POM121L9P, FLJ42102, DAW1,
FOXP2, SULT1A1, SENP2, MIR9-1HG, EXOSC6, GPALPP1, ZNF419, VPS53, SKIDA1, CRIPT, SRGAP2B, EFCAB12, FAM124A, RNF212, HYKK, UBE3D, PKNOX1, GDPGP1, CCR4, ATP8A2, TMEM41A, USP27X, GSTO2, CCNC, CACNA1G,
FUT2, RP11-123C21.2, FKBP9P1, POLE, ACBD6, ZNF891, ACSF3, BAG4, C6orf132, KCNJ3, SLITRK2, GPR83, CCNDBP1, CRPPA, AICDA, CYP1A2, STAR, ZNF320, CEP68, CCNI2, RIMS2, ZNF99, RP11-638L3.4, ZNF556, UBTFL11

Transcription factor: TFAP4 (transcription factor AP-4)
